Organism: Homo sapiens
Source: Harmonizome dataset GeneSigDB Published Gene Signatures
Set type: PubMedID
Association: gene-PubMedID associations by PubMedID of publication reporting gene signature
Measurement: association by data aggregation

Genes (9):
- ADAM8 (ADAM metallopeptidase domain 8)
- APOBR (apolipoprotein B receptor)
- ATF3 (activating transcription factor 3)
- CCR7 (C-C motif chemokine receptor 7)
- CD81 (CD81 molecule)
- FGL2 (fibrinogen like 2)
- ID2 (inhibitor of DNA binding 2)
- NR4A2 (nuclear receptor subfamily 4 group A member 2)
- TGFBI (transforming growth factor beta induced)

Gene list: 20679228-TableS6
Study: PMID:20679228
Link: http://genesigdb.org/genesigdb/signaturedetail.jsp?signatureId=20679228-TableS6
